Organism: Rattus norvegicus
Source: Rat Genome Database disease ontology annotations
Evidence codes: ISO sequence orthology

Genes annotated directly (1):
- Chuk (component of inhibitor of nuclear factor kappa B kinase complex): ISO from ClinVar; ISO from OMIM

Disease: Bartsocas-Papas Syndrome 2
A severe form of popliteal pterygium disorder characterized by cutaneous webbing across one or more joints, cleft lip and/or palate, syndactyly, and genital malformations. Caused by homozygous mutation in the CHUK gene on chromosome 10q24. (OMIM)
Identifier: DOID:9006857
Synonyms: BPS2; popliteal pterygium syndrome, Bartsocas-Papas type 2
Parent terms: is a popliteal pterygium syndrome
